Phenotype: thin hair follicle outer root sheath
Species: Mus musculus
Database: Mouse Genome Informatics, Mammalian Phenotype annotations of single-gene genotypes
Description: reduced thickness of the hair follicle that merges proximally with the basal layer of the interfollicular epidermis and distally with the hair bulb
Identifier: MP:0010689
Synonyms: thin hair follicle epidermal root sheath
Parent terms: is a abnormal hair follicle outer root sheath morphology

Genes whose perturbation gives this phenotype (1):
- Tmprss6 (transmembrane serine protease 6): Tmprss6<tm1Otin>/Tmprss6<tm1Otin> PMID:18523150
